Organism: Homo sapiens
Source: Rat Genome Database disease ontology annotations
Evidence codes: IAGP association of genotype and phenotype

Genes annotated directly (1):
- FRMD5 (FERM domain containing 5): IAGP from ClinVar; IAGP from OMIM; IAGP from ClinVar PMID:25741868

Disease: neurodevelopmental disorder with eye movement abnormalities and ataxia
An autosomal dominant intellectual developmental disorder that is characterized by global developmental delay apparent from infancy and that has material basis in heterozygous mutation in the FRMD5 gene on chromosome 15q15. Affected individuals show delayed walking with an unsteady gait, variably impaired intellectual development, learning disabilities, and speech difficulties.
Identifier: DOID:0081275
Synonyms: FRMD5-related condition; NEDEMA
Parent terms: is a autosomal dominant intellectual developmental disorder; is a Ataxia; is a Eye Abnormalities
